multiple mitochondrial dysfunctions syndrome 4
Xenopus tropicalis, Alliance of Genome Resources disease annotations

A multiple mitochondrial dysfunctions syndrome that is characterized by normal development for the first months of life, followed by progressive loss of motor and social skills with hypotonia, spasticity, and nystagmus, resulting in death in early childhood, and has material basis in autosomal recessive inheritance of homozygous or compound heterozygous mutation in the iron-sulfur cluster assembly 2 gene on chromosome 14q24.

Identifier: DOID:0080136
Synonyms: ISCA2-related condition; MMDS4
Parent terms: is a autosomal recessive disease; is a multiple mitochondrial dysfunctions syndrome
Evidence codes: IEA electronic annotation

Associated genes (1):
- isca2 (iron-sulfur cluster assembly 2): implicated via orthology, IEA based on ISCA2 (Hsa)
